Organism: Homo sapiens
Source: ChEA3 tissue library, colon
Content: genes co-expressed with the factor in samples of this tissue

Co-expressed genes (300):
RASGRP2, FCMR, LCK, TRAT1, TRBC2, TBC1D10C, S1PR4, ARHGAP45, TRBC1, TRBV7-9, FAM78A, LTB, TRBV4-1, C11orf21, CD37, TRAV12-1, PIK3CD, CORO1A, TRAC, ARMH1, TRAF3IP3, BCL11B, FGD3, GPSM3, TSPAN32,
GZMM, RIPOR2, ARHGEF1, LEF1, LAT, TRAV8-1, ARHGAP30, P2RY8, CD40LG, CD6, SAP25, RASAL3, KCNAB2, RNF166, C16orf54, DEF6, SEMA4D, TRAV21, CCR7, TRBV6-6, MYO1G, TRAV14DV4, PSTPIP1, HVCN1, SEPTIN1,
ACAP1, ITGAL, RGS19, SASH3, TRAV8-4, NCF1B, CDC42SE1, RGS14, GRK6, PPM1M, ARHGAP4, CARMIL2, EVL, STK10, RAB37, MAL, FMNL1, CLEC2D, SIPA1, BIN2, VAV1, PLCB2, GIMAP7, ANKRD13D, NRGN,
IGHD, TRAV5, TMC8, CD8B, PRKCB, NCF1C, APBB1IP, CARD11, LRCH4, LIMD2, CX3CR1, ARHGDIB, RASGRP1, ZAP70, IKZF1, PTPN6, AKNA, PTCRA, GIMAP1-GIMAP5, WAS, TTC24, SSTR3, ITGB7, IL2RB, TRGC1,
MLC1, ICAM3, ADAM8, SELL, SUSD3, TRDC, PCP2, DPEP2, ARHGAP9, EOMES, CSK, RIN3, GATA3, CD48, S1PR5, LINGO3, RP11-564A8.8, KLRK1, ARHGAP25, NLRC3, FCER2, TRBV6-1, RP11-1094M14.8, FGR, AGER,
TESPA1, TBX21, FUT7, TRGC2, OSCAR, TUBB1, OLIG1, TRBV21-1, CD3D, TRAV12-2, DGKZ, GP9, KLRF1, IPCEF1, MATK, CD79B, PHOSPHO1, AGAP2, PTPRCAP, PVRIG, SH2D1B, TRAV6, CRIP3, TRAV24, TRBV12-4,
FYB1, TRGV10, TRBV24-1, TREML1, FCHO1, KLRC4-KLRK1, CD8A, TRBV10-3, DOK2, TREML2, PARVG, CCR9, CYFIP2, NLRP1, CTSW, MOB3A, PPBP, TMEM71, CAMK4, LAT2, ABCA7, RAC2, LY6G6F, TRBV30, GRAP2,
CYTH4, LSP1, ARRB2, RASA3, CERKL, DENND4B, MYO1F, ABTB1, IRF5, CD3E, FRAT1, CCM2, R3HDM4, CD53, TRBV18, SLAMF6, HCLS1, ALOX12, LILRA2, ITGB2, CD7, ITGAM, RGS18, RUNX3, NFE2,
CFP, COTL1, PRAM1, GATA1, HLA-E, BTK, RP11-799D4.1, JAK3, VSIR, SNN, GPR18, LAPTM5, ITGA2B, C19orf38, CNN2, FCRL6, NCF2, LRRC25, GLT1D1, ACRBP, ZDHHC18, RASGRP4, PIK3R5, GIMAP4, PDE7A,
INPP5D, HLA-C, CTD-2545M3.6, UCP2, ZNF467, PACS1, SELPLG, ZNF671, NFAM1, NCF1, RP11-75L1.2, EVI2A, CLEC12A, ATG16L2, SYTL1, FCRL1, FGFBP2, CDKN2D, TRBV19, PTPRC, LCP1, RASSF5, FCN1, SPI1, FCRL3,
SH2B2, IL16, TRBV13, CXorf65, ADGRE5, SIGLEC5, ITK, RCSD1, TMC6, MNDA, RP11-330H6.5, CCND3, EVI2B, HLA-A, TRAV41, GPR171, KLHL14, GRK2, ANXA2R, YPEL3, GTSF1L, SKAP1, HCK, VSTM1, ADCY7,
GPR25, ALOX5, CMTM2, XPO6, PYHIN1, HRH2, LST1, ARAP1, SLC12A9, DOCK8, HLA-DOB, MSL3, CXCR5, SLC46A2, LPAR2, OR52K3P, GYPC, TRAV10, SEPTIN6, CD2, HLA-B, THEMIS, CCR3, ADORA2A, NOD2

Transcription factor: TCF7 (transcription factor 7)
